Disease: Gaucher's disease type I
Species: Mus musculus
Database: Alliance of Genome Resources disease annotations
Description: A Gaucher's disease characterized by absence of primary central nervous system involvement that has material basis homozygous or compound heterozygous mutation in the GBA1 gene on chromosome 1q22.
Identifier: DOID:0110957
Synonyms: Gaucher's disease, type 1; Gaucher disease, noncerebral juvenile; Gaucher disease, non neuronopathic form; Gaucher disease type 1; Gaucher disease, type I; GD1
Parent terms: is a Gaucher's disease
Evidence codes: IEA electronic annotation; TAS traceable author statement

Associated genes (1):
- Gba1 (glucosylceramidase beta 1): implicated, TAS (Gba1<tm1.1Karl>) PMID:16954197; TAS PMID:17079175; TAS (Gba1<tm1.1Pmis>) PMID:20962279; 3 more | implicated via orthology, IEA based on GBA1 (Hsa)
